Structure: vulval cell
Species: Caenorhabditis elegans
Database: WormBase anatomy annotations
Description: Hermaphrodite vulva
Identifier: WBbt:0004436
Parent terms: is a vulval syncytia precursor

Genes expressed here (6):
- mab-5 (Homeobox protein mab-5): WBPaper00001798
- nhr-57 (Nuclear hormone receptor family member nhr-57): WBPaper00056812
- pepm-1 (Aminopeptidase N-like N-terminal domain-containing protein): uncertain, WBPaper00005281
- perm-5 (PERMeable eggshell): WBPaper00005281
- R12E2.7 (uncharacterized protein): WBPaper00005281
- W05B10.4 (Ras-associating domain-containing protein): WBPaper00005281
